# endoplasmic reticulum-organelle membrane tether activity

Organism: Drosophila melanogaster
Source: Gene Ontology annotations
Aspect: molecular function
Evidence codes: IDA direct assay

The binding activity of a molecule that brings together two membranes, either via membrane lipid binding or by interacting with a membrane protein, to establish or maintain membrane contact sites and mediate organelle exchange and communication.

Genes annotated directly (1):
- Pdzd8 (PDZ domain containing 8): enables, IDA PMID:40156832

Further genes annotated to more specific terms (5):
- Vap33 (VAMP-associated protein 33kDa)
- Trp1 (Translocation protein 1)
- CG8814 (uncharacterized protein)
- atl (atlastin)
- Rtnl1 (Reticulon-like1)

Identifier: GO:0170009
Parent terms: is a membrane-membrane adaptor activity
Child terms with annotated genes: mitochondrion-endoplasmic reticulum membrane tether activity (1); endoplasmic reticulum-autophagosome adaptor activity (3); peroxisome-endoplasmic reticulum membrane tether activity (2)
